Disease: dilated cardiomyopathy
Species: Saccharomyces cerevisiae S288C
Database: Alliance of Genome Resources disease annotations
Description: An intrinsic cardiomyopathy that is characterized by an an enlarged heart and damage to the myocardium causing the heart to pump blood inefficiently.
Identifier: DOID:12930
Synonyms: congestive cardiomyopathies; congestive cardiomyopathy; dilated cardiomyopathies; LEFT VENTRICULAR DILATATION
Parent terms: is a intrinsic cardiomyopathy; is a Cardiomegaly
Child terms with annotated genes: dilated cardiomyopathy 2C (1); dilated cardiomyopathy 2D (1); 3-methylglutaconic aciduria type 5 (2); dilated cardiomyopathy 1A (1); dilated cardiomyopathy 1H (3); dilated cardiomyopathy 1E (1); dilated cardiomyopathy 1GG (2); dilated cardiomyopathy 1B (2); dilated cardiomyopathy 1X (2); dilated cardiomyopathy 1M (1); dilated cardiomyopathy 1O (2); dilated cardiomyopathy 1EE (1); dilated cardiomyopathy 1S (1); dilated cardiomyopathy 1R (1); dilated cardiomyopathy 1Y (1)
Evidence codes: IEA electronic annotation; IMP mutant phenotype; ISS sequence or structural similarity

Associated genes (49):
- ACT1 (actin): implicated via orthology, IEA based on ACTC1 (Hsa)
- CAB2 (phosphopantothenate--cysteine ligase CAB2): implicated via orthology, IEA based on Ppcs (Dme) | implicated, ISS based on PPCS (Hsa) PMID:29754768
- CAB3 (phosphopantothenoylcysteine decarboxylase complex subunit CAB3): implicated, IMP PMID:36564894; ISS based on PPCDC (Hsa) PMID:36564894
- CIT1 (citrate (Si)-synthase CIT1): implicated via orthology, IEA based on CS (Hsa)
- CIT2 (citrate (Si)-synthase CIT2): implicated via orthology, IEA based on CS (Hsa)
- CIT3 (citrate (Si)-synthase CIT3): implicated via orthology, IEA based on CS (Hsa)
- CMP2 (calcineurin catalytic subunit A): implicated via orthology, IEA based on Ppp3ca (Mmu)
- CNA1 (calcineurin catalytic subunit A): implicated via orthology, IEA based on Ppp3ca (Mmu)
- CNB1 (calcineurin regulatory subunit B): implicated via orthology, IEA based on PPP3R1 (Hsa), Ppp3r1 (Mmu)
- CSL4 (exosome non-catalytic core subunit CSL4): implicated, ISS based on EXOSC1 (Hsa) PMID:37024942
- CTA1 (catalase A): marker via orthology, IEA based on CAT (Hsa)
- CTT1 (catalase T): marker via orthology, IEA based on CAT (Hsa)
- DNM1 (dynamin-related GTPase DNM1): implicated via orthology, IEA based on Dnm1l (Mmu)
- FOL2 (GTP cyclohydrolase I): marker via orthology, IEA based on GCH1 (Hsa)
- GAT1 (Gat1p): implicated via orthology, IEA based on GATA5 (Hsa)
- GET3 (guanine nucleotide exchange factor GET3): implicated via orthology, IEA based on GET3 (Hsa)
- GPA1 (guanine nucleotide-binding protein subunit alpha): implicated via orthology, IEA based on Gnaq (Mmu)
- GTR2 (Gtr2p): implicated via orthology, IEA based on RRAGC (Hsa)
- GZF3 (Gzf3p): implicated via orthology, IEA based on GATA5 (Hsa)
- KGD1 (alpha-ketoglutarate dehydrogenase KGD1): implicated via orthology, IEA based on Ogdh1 (Dme)
- LRG1 (GTPase-activating protein LRG1): implicated via orthology, IEA based on CSRP3 (Hsa)
- MCM1 (transcription factor MCM1): implicated via orthology, IEA based on Srf (Mmu)
- MLC2 (Mlc2p): implicated via orthology, IEA based on MYL2 (Hsa)
- MRPS12 (mitochondrial 37S ribosomal protein uS12m MRPS12): implicated, IMP PMID:31721250; ISS based on MRPS12 (Hsa) PMID:31721250
- MYO1 (myosin 1): implicated via orthology, IEA based on Mhc (Dme), Myh6 (Mmu); IEA based on MYH7 (Hsa)
- PDE2 (3',5'-cyclic-nucleotide phosphodiesterase PDE2): marker via orthology, IEA based on PDE9A (Hsa)
- PKC1 (protein kinase C): implicated via orthology, IEA based on PRKCA (Hsa), PRKCB (Hsa)
- PPA2 (inorganic diphosphatase PPA2): implicated, ISS based on PPA2 (Hsa) PMID:27523597
- RLM1 (Rlm1p): implicated via orthology, IEA based on MEF2A (Hsa)
- RTF1 (RNA polymerase-associated protein): implicated via orthology, IEA based on Rtf1 (Mmu)
- SDH8 (Sdh8p): implicated via orthology, IEA based on Sdhaf4 (Mmu)
- SIS2 (phosphopantothenoylcysteine decarboxylase complex subunit SIS2): implicated, IMP PMID:36564894; ISS based on PPCDC (Hsa) PMID:36564894
- SMP1 (Smp1p): implicated via orthology, IEA based on MEF2A (Hsa)
- SOD2 (superoxide dismutase SOD2): implicated via orthology, IEA based on SOD2 (Hsa), Sod2 (Mmu)
- SRV2 (adenylate cyclase-binding protein): implicated via orthology, IEA based on CAP2 (Hsa), Cap2 (Mmu)
- SSN3 (cyclin-dependent serine/threonine protein kinase SSN3): implicated via orthology, IEA based on CDK8 (Hsa)
- TAZ1 (lysophosphatidylcholine acyltransferase): implicated via orthology, IEA based on TAFAZZIN (Hsa)
- TEF2 (translation elongation factor EF-1 alpha): implicated, IMP PMID:28911200; ISS based on EEF1A2 (Hsa) PMID:28911200
- TRX1 (thioredoxin TRX1): marker via orthology, IEA based on TXN (Hsa)
- TRX2 (thioredoxin TRX2): marker via orthology, IEA based on TXN (Hsa)
- TRX3 (Trx3p): marker via orthology, IEA based on TXN (Hsa)
- UBC9 (E2 SUMO-conjugating protein UBC9): marker via orthology, IEA based on UBE2I (Hsa)
- VHS3 (phosphopantothenoylcysteine decarboxylase complex subunit VHS3): implicated, ISS based on PPCDC (Hsa) PMID:36564894
- VMR1 (putative ATP-binding cassette multidrug transporter VMR1): implicated via orthology, IEA based on ABCC9 (Hsa)
- YBT1 (bile acid-transporting ATPase YBT1): implicated via orthology, IEA based on ABCC9 (Hsa)
- YME1 (i-AAA protease YME1): implicated via orthology, IEA based on Yme1l1 (Mmu)
- YPK3 (putative protein kinase YPK3): marker via orthology, IEA based on Rps6kb1 (Rno)
- YPT1 (Rab family GTPase YPT1): implicated via orthology, IEA based on Rab1a (Mmu)
- YRB1 (Ran GTPase-binding protein YRB1): marker via orthology, IEA based on RANBP1 (Hsa)

Further genes annotated to more specific terms (13):
- AAC1 (ADP/ATP carrier protein AAC1)
- AAC3 (ADP/ATP carrier protein AAC3)
- CCH1 (calcium channel protein CCH1)
- DOT1 (histone methyltransferase DOT1)
- MDJ2 (Mdj2p)
- MNN14 (Mnn14p)
- MNN4 (Mnn4p)
- PAM18 (Pam18p)
- PET9 (ADP/ATP carrier protein PET9)
- RPL3 (60S ribosomal protein uL3 RPL3)
- SDH1 (succinate dehydrogenase flavoprotein subunit SDH1)
- SDH9 (succinate dehydrogenase SDH9)
- TPM1 (tropomyosin TPM1)
